# DEPDC4

Organism: Homo sapiens
Source: Enrichr library Enrichr Submissions TF-Gene Coocurrence
Set type: genes that most often occur with a transcription factor in gene lists submitted by users
Resource: http://amp.pharm.mssm.edu/Enrichr

Genes (299):
ABCB1 ACTR6 ADAMTS1 ADGRG1 AKAP7 AKR1C3 ALDH1L2 ANGPT1 ANLN APOLD1 ARHGAP11A ARHGAP42 ASNS ASPM ATAD2 ATAD5 ATF3 AURKA AURKB B3GNT2 BARD1 BCAT1 BHLHE40 BIRC5 BLM
BRCA1 BRCA2 BRIP1 BUB1 BUB1B C18orf54 C4orf33 C4orf46 C5orf34 CADPS2 CCDC138 CCDC15 CCDC18 CCDC34 CCN2 CCNA2 CCNB1 CCNB2 CCNE2 CDC20 CDC25A CDC25C CDC45 CDC6 CDC7
CDCA2 CDCA3 CDCA7 CDCA8 CDK1 CDKL1 CDKN1A CDKN3 CENPE CENPF CENPH CENPI CENPK CENPL CENPN CENPQ CENPU CENPW CEP128 CEP152 CEP55 CETN3 CHEK1 CHEK2 CIP2A
CISD2 CIT CKAP2 CKS1B CKS2 CLGN CLSPN CLYBL COLEC11 CPA4 CPAMD8 CPAP CSRP2 CXCL8 CYP1B1 DBF4 DDIAS DDIT3 DDIT4 DDR2 DEPDC1 DEPDC1B DEPDC7 DIAPH3 DLC1
DLGAP5 DMC1 DNA2 DNMT3B DPYSL2 DSCC1 DSN1 DTL DUSP1 DUSP10 DUSP5 DUSP6 E2F7 E2F8 ECT2 EDN1 EFNA2 EGR1 EGR2 ESCO2 EXO1 EZH2 F2R FADS1 FAM111B
FANCA FANCB FANCD2 FANCI FBF1 FBXO5 FGFR1 FN1 FOS FRY FZD9 GAS2L3 GASK1B GDF15 GEM GEN1 GINS1 GINS2 GINS4 GPI H1-2 HBEGF HELLS HMGA2 HMGB1
HMMR HOOK1 HOOK2 HSPA4L IGF2BP3 INCENP INSIG1 IQGAP3 ITGB3BP JUN KIF11 KIF14 KIF15 KIF18A KIF20A KIF20B KIF23 KIF2C KIF4A KLF4 KLF7 KNL1 KNTC1 LGALSL LIN9
LRIG1 LRRC17 MAD2L1 MBNL3 MCM10 MELK MELTF MKI67 MLF2 MMS22L MND1 MORN4 MPP7 MTBP MTFR2 MTHFD2 MYB MYBL1 MYLK NAMPT NAV2 NCAPG NCAPG2 NCAPH NCOA3
NDC80 NEIL3 NEK2 NFKBIZ NIBAN1 NUF2 NUSAP1 OIP5 ORC1 P4HA1 PARPBP PBK PCDHB16 PCDHGA5 PCLAF PDK4 PDPK1 PGF PIGU PKN1 PLK4 PMAIP1 PMEL POLE2 POLQ
POLR1G POLR3G POPDC1 PRC1 PRG2 PRIM1 PRKCSH PRR11 PRTFDC1 PTGS2 PTP4A3 PXDN RAB27B RACGAP1 RAD51 RAD51AP1 RAD54B RDM1 RFC3 RGS18 RMI2 RRM2 RTKN2 SERPINB8 SESN3
SFXN2 SGK1 SGK3 SGO1 SGO2 SKA1 SLC16A14 SLC16A6 SLC16A9 SLC2A14 SLC2A3 SLC4A7 SLC7A11 SLF1 SMC2 SMIM29 SOAT2 SPC24 SPC25 SPEF2 STAT4 STC2 SUV39H2 TCF19 TEX30
TFPI THBS1 TINAGL1 TNFAIP3 TNFSF4 TOP2A TPX2 TRIB1 TRIP13 TTK TXNIP UBE2C UBE2T VCAN VEGFA VSIG2 WDHD1 WDR76 XK XRCC2 ZGRF1 ZNF367 ZWILCH ZWINT
